GO term: aspartic-type endopeptidase inhibitor activity
Species: Homo sapiens
Database: Gene Ontology annotations
Description: Binds to and stops, prevents or reduces the activity of aspartic-type endopeptidases.
Identifier: GO:0019828
Parent terms: is a endopeptidase inhibitor activity
Aspect: molecular function
Evidence codes: IDA direct assay; IEA electronic annotation; IMP mutant phenotype; ISS sequence or structural similarity

Genes annotated directly (7):
- GAPDH (glyceraldehyde-3-phosphate dehydrogenase): enables, IDA PMID:22832495
- CRB2 (crumbs cell polarity complex component 2): enables, IMP PMID:20299451
- BIN1 (bridging integrator 1): enables, IMP (has input BACE1; part of negative regulation of amyloid-beta formation) PMID:27179792
- PRNP (prion protein (Kanno blood group)): enables, ISS (has input UniProtKB:P56818; part of negative regulation of amyloid precursor protein catabolic process); IEA
- SORL1 (sortilin related receptor 1): enables, IDA (has input BACE1; part of negative regulation of amyloid precursor protein catabolic process) PMID:16407538; IMP (part of negative regulation of amyloid precursor protein catabolic process) PMID:17855360; IMP (part of negative regulation of amyloid precursor protein catabolic process) PMID:21989385; IEA
- NLRP7 (NLR family pyrin domain containing 7): enables, IDA (has input CASP1) PMID:15817483
- WFDC2 (WAP four-disulfide core domain 2): enables, IDA PMID:23139753
